Haementeria depressa: curated Gene Ontology annotations
Source: UniProt-GOA
Evidence codes: IDA direct assay

hematophagy (biological process, GO:0140106)
- P86681 (Leech factor Xa inhibitor): involved in, IDA PMID:10595640

venom-mediated suppression of blood coagulation, intrinsic pathway (biological process, GO:0140184)
- P86681: involved in, IDA PMID:10595640

peptidase inhibitor activity (molecular function, GO:0030414)
- P86681: enables, IDA PMID:10595640
